# Nervous System Diseases (part 1 of 2)

Organism: Homo sapiens
Source: Harmonizome dataset CTD Gene-Disease Associations
Set type: disease
Association: gene-disease associations by manual literature curation
Measurement: association by literature curation

Genes (5392):
CAMKK1, SLC18A2, NOTCH1, ATXN8OS, TYMS, PENK, ABCB1, CHRNA4, TTC19, NFATC2, FOS, SOD1, TNF, SELENOP, ABCG2, NGF, SHMT1, NOS1, MTRR, SLC19A1, FOXG1, ASCL1, NEUROD1, EN1, TP53,
SLC10A2, SCN8A, BDNF, PTGS2, MTHFR, TTPA, ATF3, DPYD, GFAP, NOD1, CASP3, CASP9, SERPINE1, HES5, ADRB2, SLC6A3, ABCC2, ARFGAP1, ACHE, GUSB, ID3, PNPLA6, CSF3, CYP2C9, CYP2C8,
DHFR, SLC2A1, KCNQ2, CAT, BAX, BCL2, IL6, MAPK1, MAPK3, CYP3A4, SOD2, IL1B, JUN, BCL2L1, CDKN1A, GSTP1, NOS2, RELA, HMOX1, FAS, CYP1A2, AKT1, GSR, EGR1, CCND1,
CCL2, GSK3B, VEGFA, CYP1A1, NFKBIA, NFKB1, IFNG, NR3C1, TGFB1, CASP8, MAPK8, DDIT3, PRL, PARP1, MYC, HSPA5, CXCL8, TH, ALB, CYP2E1, IL10, DRD2, GCLC, NFE2L2, GADD45A,
ABCC1, IGF1, NQO1, CEBPB, PCNA, EDN1, DUSP1, APP, ABCC3, CCNB1, TNFSF10, VCAM1, HIF1A, EGFR, CASP7, CLU, FGF2, MMP9, CDK2, STAT3, GSTM1, MBP, FASLG, SGK1, HSPA8,
CDKN1B, GPX1, GAPDH, ALDH1A1, MAPK14, IL2, ICAM1, PPARG, ABCC4, TAC1, MPO, CALR, MMP2, NR1I2, G6PD, MAPT, VIM, SLC22A2, CTNNB1, HSPA1A, NR4A1, IL4, CREB1, POR, SNCA,
CYP3A5, CYCS, RGS2, H2AX, BAD, MDM2, ACO2, TXNRD1, LHB, TIMP1, AGT, E2F1, FASN, GCLM, IL1A, DRD1, FN1, COL1A1, NOS3, PRKCD, RB1, CTSB, CAMK2A, BTG2, SRC,
MAP2, HRAS, MCL1, POMC, MT1A, BIRC5, TOP2A, HSP90AA1, CRH, TNFRSF10B, CYP1B1, CCNA2, ALAS1, NEFH, SP1, CTSL, S100A8, GRIA2, CYP2D6, ATM, FSHB, EPO, CDK1, EGR2, BAK1,
MAOA, DDIT4, XIAP, BID, GDF15, AIFM1, CYP2C19, CXCL1, CCND2, CYP2B6, GRIN2B, RRM2, PRKCA, SRXN1, BNIP3, GRIN1, MGMT, HSPB1, ATF4, ARHGDIA, GAD1, SLC1A2, ALAD, MKI67, CD44,
MMP1, JUNB, MT2A, CTSD, PLAT, BCL2L11, F3, SLC6A2, CFLAR, SPP1, NES, EPHX1, CCNB2, GSTM3, TNFAIP3, GABRA1, F2, GSTA4, CDKN2A, UCP2, S100A9, COMT, NRP1, UBE2C, CXCL2,
HMGCR, XDH, ERBB2, IER3, GNAI2, CCL5, TFRC, MAP2K1, TAGLN, ID2, PPP1R1B, PRKCB, NPY, CHEK2, GPX3, CD14, PPARGC1A, HSPA1B, KLF4, MAPK9, HTR2A, CDC20, CD36, IGFBP3, LEP,
ESR1, S100B, NEFM, BIRC3, IGFBP5, TGFA, UCHL1, CRYAB, CDK4, GAP43, GAL, AR, CP, GSTT1, BCHE, TPI1, CCN1, CSF2, FYN, CCND3, CCNE1, FOSB, SCARB1, EDNRB, RAF1,
IGF1R, CKB, CYP11A1, BMP4, APAF1, GPX2, HSPD1, PON1, GSTA2, BECN1, PTK2, TLR4, GJA1, STAT1, NUPR1, TJP1, MAP2K6, CCNG1, AKR1B1, CASP1, GABRG2, TRIB3, CHEK1, CEBPD, ITGAM,
KRT8, CDKN3, SLC22A5, EGF, PLA2G4A, CCL3, PPP1R15A, TF, KLF9, CASP6, STAR, NEFL, TGFB2, OPRM1, PPP3CA, GEM, MMP3, APOE, ANXA2, BBC3, ACO1, APEX1, ADM, GSTA1, TYMP,
NPPA, CDC6, GSTM2, ALDH2, CXCL10, CES1, TTR, GADD45B, MARCKS, PRNP, XBP1, BIRC2, ASNS, DRD4, TUBA4A, CYP19A1, SDC4, GRIN2A, EIF2AK3, HSPA9, ZFP36, CCN2, GPT, CPT1A, UGT1A6,
PGK1, CDKN1C, CEBPA, VLDLR, GCH1, SLC2A3, UNG, CCNG2, IL18, PRKCE, INSIG1, CASP4, CDK5, PKM, AKT2, TIMP2, PDIA3, ABCC5, CTH, NDRG1, SOCS3, CNR1, COL1A2, TNFRSF1A, CKS2,
PER1, SLC3A2, GSTA3, APOB, KPNA2, PRC1, ATF2, ALDOA, SREBF1, ACTA2, CRP, MAP2K2, UGT1A1, CDC42, ERN1, PMP22, ARG2, TPD52L1, CSRP3, LCN2, MSMO1, PDYN, CDKN2C, HMGCS1, PIK3R1,
UBC, SLC1A3, ODC1, TXNIP, CASP2, PSEN1, ATP5F1B, MAP1LC3B, GPX4, PDIA4, SULT1A1, NFIB, PRKCZ, PPARA, GLUL, ARC, AHR, LPL, MTOR, CYP2A6, EIF4EBP1, HSF1, LDLR, CASP12, SQSTM1,
FOSL1, THBS1, IGFBP4, ALDOC, CYP7A1, CYP24A1, AQP4, SLC1A5, FDFT1, TSHB, SDC1, MTR, AVP, JAK2, DKK1, CREM, CXCR4, PRDX2, TAP1, MTHFD2, ENO1, GADD45G, KLF6, DRD3, PRDX1,
SESN2, TNFSF9, SPARC, GH1, FTL, INS, CTSK, HTR2C, DNMT1, ANGPTL4, IRS1, PRDX6, MCM2, NAMPT, NR1I3, PDLIM7, BAG3, DNAJB4, CAV1, AURKA, CHAC1, NFE2L1, PMAIP1, GOT1, EIF2A,
PHLDA1, INSR, SORT1, ABCA1, FBXO32, ECHS1, GRIA1, ME1, ARL4C, SLC11A2, HSP90B1, TK1, ITGB1, TNFRSF11B, HERPUD1, SLC1A1, TNC, CALCA, NR4A2, PGD, FKBP5, NTF3, CYP3A7, OPRK1, ARNT,
S100A4, PTGS1, KCNH2, SLC6A4, CDC25A, ACACA, DUSP6, EZR, TSC22D3, SLC7A11, PIK3R3, IGFBP1, HGF, MCM7, HMGA2, SAT1, SRGN, CES2, NOX4, CITED2, ITPR1, PSAP, ACADL, PTEN, ECH1,
MCM4, C3, HBEGF, EIF5, SLC25A4, KDR, LTF, MT3, BLM, THRA, SLC40A1, SLC22A1, RGS4, HSD17B4, SLC7A5, NOL3, PTGES, GFRA1, GOT2, LDHA, ALAS2, GRIA3, BUB1B, CPT2, IDI1,
INHBA, TXN2, HSPA1L, PARK7, RAD51, STMN1, F2R, NRG1, PRLR, FGFR1, GABRB2, RGCC, KIF20A, FLT1, GRM1, ASS1, NME1, CXCL12, HMGCS2, ANXA3, XRCC4, ANKRD1, GHR, CDC25B, ATP1A1,
STC2, BTG3, HSD17B2, MME, SCD, ACAA2, TMPO, SLC22A7, ERBB3, HDAC1, NTRK2, PDE4B, MDM4, FTH1, ETS2, LPIN1, KEAP1, BHLHE40, SIVA1, NEK2, TXN, GSK3A, FOXO1, PTK2B, ZEB1,
CREBBP, WIPI1, LDHB, QSOX1, CDA, IL12B, ANXA1, ABCB11, LSS, SLC29A1, SPTBN1, PDGFRB, SIRT1, COX6A1, AFP, OGDH, CSNK2A1, S100P, CD38, PRKAA1, GSS, SOS1, FZD5, SLC2A4, ARG1,
MAFF, BRCA1, HSPE1, ALDH3A1, NR3C2, DPP4, OGG1, NFIX, PBK, MSH6, CIDEB, FABP3, ITGA2, NFAT5, DBH, TKT, SOX4, RHOB, CA2, FMO1, HOMER1, AREG, CCNE2, ANXA4, ABCC6,
RARA, EPHX2, AK4, AQP3, GNAS, ADIPOQ, MMP13, PCK1, KRT18, MTF2, ATP5F1D, PLCE1, RSRP1, PLK1, S100A10, NTS, PLAU, ATP7A, RTN4, ABCB4, SOD3, PCK2, PLAUR, HPCAL1, IGFBP2,
ENC1, KLF5, TOP1, IL1R1, TAT, THRB, ARF1, APOA1, FHL1, MAP1B, GRB10, ACKR3, HMGB2, GSN, ACTB, NFATC4, BIN1, TFAP2A, TGFBR3, ATP7B, FOSL2, PLG, WNT5A, HADHA, LAMC2,
EDNRA, RBBP4, EEF2K, GDNF, JUND, CDC14B, PPP1R2, EEF1G, MGP, SYP, POU5F1, HELLS, AGPAT4, DNAJB9, CALM1, ERBB4, HTRA2, CLIC4, NT5E, ACSL3, FAM107A, PHGDH, IDH1, NUSAP1, SERPINH1,
HADH, CYP17A1, TGFBR2, IL1RN, UGT2B17, LMNA, HPGD, NCOA3, GRM5, MAL, ATP5F1A, PLLP, ACADM, PLP1, MACF1, ANGPT1, DDB2, MAP3K5, ADA, SLC39A8, TIMP3, MYL1, ARAF, GLDC, RBPMS,
HTR1A, GLRX, SESN1, STAT6, TFPI2, SMAD3, FABP5, RHOA, SLC23A2, CALB2, AQP1, GPAT3, COL12A1, ELK1, LOXL1, TP53INP1, BCL3, RELN, MGST2, RFC3, MAP2K3, SERPINE2, STIP1, ANXA5, CHUK,
SOCS6, SLC22A6, TPM1, GABRB3, HMOX2, THY1, PFKFB3, PRKACA, ACLY, RAMP1, CDH1, NPPB, RRAS, PKP2, EMP1, BNIP3L, RAD50, ACACB, LYN, COL6A3, SOCS1, CAMK4, FADS2, EPAS1, UCP1,
SOX9, HPRT1, ID1, GRIK2, PHLDA2, KLHL24, ATF5, DMAC2L, EFNB1, LOX, IFITM1, ZBTB16, CD9, CCK, CAPN2, PDGFA, MIF, BIK, ATP5PD, SET, ZMYND8, GAD2, BACH1, ORM1, IL15,
EGLN3, IDH2, TRH, ECI1, DECR1, ABCG1, GPNMB, PLPP3, ACOX1, LGALS3, IDH3A, CISH, SDC2, VCAN, HFE, FANCG, TCF7L2, RAD23A, BHMT, GRK6, TUBB4B, THBD, IRS2, SOCS2, NR2F1,
ACSL5, AK3, EIF3A, ST13, SLC10A1, HSD11B1, NFIL3, RORA, PTX3, TGIF1, PROCR, TUBB, FBLN1, FGF1, ATP2A2, MCM6, PKLR, RBP1, P4HB, SLC30A1, ITGA3, PPIB, AGRN, ABHD4, CBL,
CCNA1, ACTA1, VDR, TNFSF11, RUNX2, EIF2S1, MT1E, TNFRSF19, BUB1, DCAF8, LBP, CYP4A11, ASPM, NRF1, GLS, STBD1, CARS1, SPSB1, PDK1, PSAT1, SLC22A3, MAOB, LARP4B, PAM, MCAM,
DFFA, CD86, PIR, KIF23, AOX1, DCN, TNFRSF12A, AURKB, DNAJB1, TSC22D1, CYB5A, EIF1, ETFB, SLC25A1, FANCC, SMOX, ABCA5, FMO5, FKBP4, RET, ATP1B1, HMGB1, CFTR, F10, DNAJA1,
PIM1, GRIN2C, POSTN, ADD3, CYBA, SLIT2, HIGD1A, INA, IL12A, RAC1, ESR2, NFKB2, LITAF, CFL1, MYB, GAMT, CHI3L1, EMP3, ARL6IP5, PCDH7, NIBAN1, SERPINB2, PHB1, DHCR24, HSPB8,
TACC3, CD47, CXCL5, FABP1, DES, FOXO3, RAMP2, SPON1, ASPA, PDPK1, THRSP, NUCLEOLIN, HDLBP, SQLE, LMNB1, RXRA, ACSL1, MBD1, PRKCI, ENTPD5, ZBTB20, ADORA1, NGFR, FADS1, EHHADH,
NR0B2, CD151, NSF, PDK2, PHYH, PVALB, ATP8A1, PIGA, MED13L, LY6E, XRCC5, EIF5A, RASD1, SPHK1, HNF4A, IGF2, PRR16, ADORA2A, PHLDA3, RCAN1, SPTAN1, FABP4, PSMB2, RRM2B, TDO2,
RAB31, PPARD, BSCL2, NOP56, ERCC1, G0S2, THNSL2, CAPZB, LZTFL1, DNAJC9, ADIPOR2, VASP, CEACAM1, AKR1C3, TNFRSF1B, HSPA4, COL3A1, OLFML3, RACK1, ADCYAP1, ABL1, HSPA2, DUSP5, DKK3, GRINA,
NOG, TCF3, TRIB2, DPYSL3, UBE2B, HEPH, PELI1, PDGFRA, OCLN, REL, CTSH, KIFC1, PA2G4, IFRD1, B2M, NR1H3, DLG4, CRIM1, PLXNB2, EGR3, VNN1, ACAT1, KIT, CREG1, LRRFIP1,
HSPH1, TRAF2, P4HA1, WNT4, GSTM4, PKIA, LRP8, EMP2, ARNT2, HDAC4, ATP5PO, RAPGEF4, RIOK3, TRAF4, FNBP1, CCS, DIO2, GGT1, MT1G, PER2, PSMC4, OPRD1, AKAP12, SLC2A5, CHRM1,
MMP12, GNRH1, VDAC1, ITGA5, RND3, IL6R, CLDN4, CAPN1, DCLK1, DEPP1, NINJ1, SLC16A3, TMEM97, TUBA1B, MAP2K5, CA12, OPRL1, DICER1, FCGR2A, MATN2, UROD, IKBKB, MXRA7, PDCD4, MSH2,
HSD11B2, MET, NFKBIZ, FOLR1, E2F8, ROCK1, ITGB5, PAWR, TFDP1, POLA1, IL5, JAK1, SLC5A5, TFF1, H6PD, E2F3, BGLAP, ATRX, ZFAND2A, ISG15, SFPQ, PLD1, MCM5, UBE2I, MX1,
CYBB, CFD, COL18A1, SFN, GATA4, SELL, ITM2C, GCNT2, SYNE1, CMBL, CDK7, MYH7, LPAR1, PLTP, MALAT1, NDC80, LEPR, CCNF, CD74, TERT, FCGR2B, LIMCH1, TRA2A, CCN4, KLF13,
RAI14, TRPV1, OGFOD1, TGDS, TGM2, ANK3, APLP2, SFTPB, C1QA, CTSS, IFIT1, CST3, ARPC4, LAP3, ADCY6, NCOA7, IFI6, DYNC1H1, PCP4L1, TUBB3, CCR5, GPC1, SERINC3, UBB, FLNB,
HRK, TOP2B, DBN1, DLAT, ATP5MC1, IL23A, PLK3, DUSP10, IL3, KIF2C, RND1, CGA, SLC22A4, ZFP36L1, VIP, MRAS, PSMB10, MBNL1, ARF3, MYOF, DAP3, CFB, MXD1, TNNI3, TFPI,
SLC1A4, RARB, G6PC1, UHRF1, CENPF, PALLD, SMAD2, MGST1, ENPP2, SHANK2, TIPIN, ATP6V1B2, COX6B1, PAK2, RBMS1, NR5A2, AMPD3, PAX6, MYBL2, AKR7A3, RPS6KB1, ISYNA1, PRKACB, F8, TRIM26,
LRP1, CDCA8, RPL6, S100A11, GPD2, RNASE4, RBL1, UGDH, MT1X, EIF4E, SYN2, TANK, SLC12A3, RRBP1, EIF4A1, TXNRD2, CD55, HAMP, CD68, DNMT3B, ENO3, PFKP, PF4, MAP3K8, AKR1C1,
COX4I1, FBL, PLEKHO1, NAT1, SKP2, FUBP1, UBA52, PLA2G12A, SLC7A8, CMPK2, CYLD, P4HA2, SLC67A1, PPIA, MAT2A, FECH, SLC4A4, MYLIP, HOMER3, HAVCR1, LGALS1, DHCR7, FHL2, ANPEP, CD40,
PPAN, PIK3R2, GRIK5, EIF4G3, CUL4A, KCNAB1, PPIF, ITGB6, AK1, CALD1, RYR2, TNFAIP8, ASPH, COX6A2, TFAP2C, ENPP3, DTYMK, PPM1A, ETFDH, NR1D1, IL13, GSTT2, IL1R2, FDPS, HSPA4L,
BLVRB, DUT, MYH6, SIGMAR1, TGFBR1, RGS5, PPL, MDK, H4C3, SULF1, ARRB1, ARHGEF7, PCOLCE, CYC1, VCL, FAM20C, RGS17, CLN8, RBM5, ATG12, MLLT3, KDM4B, CDH2, HSP90AB1, A2M,
EEF1A1, GSTO1, GRN, IL6ST, REN, MTUS1, RGS16, CKM, CSF1, VGF, BBOX1, SLC13A2, OLFM1, GBP1, MT-CO1, CCKBR, SLC31A1, CCAR1, SLC27A2, AGPAT2, MMP16, JDP2, EML2, MMP14, KNG1,
HLA-G, PXK, SMURF1, TRIM38, BRCA2, HNRNPA1, CTTN, CACYBP, NDUFV2, RBBP8, DLC1, NREP, WT1, GUCY1B1, AHCY, SRM, ENO2, PLD3, ARHGAP26, ALDH6A1, IGFBP6, IGF2R, CALB1, PRIM1, ERCC4,
SDF2L1, SNAI2, KYNU, MYH10, RIPK2, KRT19, FBN1, MAD2L1, DBI, ACAT2, ACP5, GBP2, ABI2, UBA1, FADD, ADRA1B, ERCC2, BAG1, FOXA2, SLC6A9, HTR3A, PELO, GNAT1, RBM14, NDUFS3,
FNTB, ACSS2, COL6A2, TNFRSF25, RPA2, AGO2, MEF2A, SOX11, ARPC1B, SULT2A1, SST, ERRFI1, SLC12A2, CYP7B1, DDC, SERPINA3, CAMK2B, RSAD2, EFNB2, UBE2T, MTTP, TSPO, RRM1, NEDD9, CBR3,
MKNK2, CACNA2D1, EIF3B, ACADS, CRIP2, DBF4, PER3, MASP1, NFIC, PDK4, DENND2B, CHN1, RORB, MT1M, ITIH2, CHRNE, MPST, RTKN, GCK, MAPKAPK2, LCK, PSMC5, EPCAM, GPAM, MYL9,
DIABLO, PLK2, CALM2, RGS1, NPY1R, GRK5, MT-CO2, ACSL6, NEDD4, DUSP2, GM2A, UGT1A9, RELB, UGCG, HTATIP2, BMAL1, IL33, SLC39A14, SLC6A8, MVP, TEK, NFIA, SCN1A, GSTA5, GDPD3,
CTBP2, MYO1E, OSBPL1A, GNAI3, SMAD7, TFAM, DIO1, CEP290, SORBS1, STOM, INHA, BCL10, HEY1, MFGE8, TPX2, SLC25A20, PTMA, FMO3, HSD3B2, GOLGA8A, CD83, MAP3K1, PLCB1, HES1, SERPINB1,
APEH, TSHZ1, POLQ, BMI1, MAPK7, DLGAP5, HBP1, NCAM1, KIF1B, NR2F2, TRIM2, CHAF1A, RRAS2, CACNA1C, MAP3K6, LSP1, CCL20, ADAMTS1, PLIN2, NRIP3, BUB3, TOR1A, TM6SF1, COL6A1, PPP1R12A,
MAFG, GSTK1, PDIA6, NBN, MT1F, RAC2, EIF4G1, RAD23B, CHORDC1, PPM1D, VDAC2, PLN, STAT2, RAB27B, GALM, TRAF5, ATXN1, SMOC2, CLTB, HINT1, SLC75A1, GNG3, CHRM2, AFMID, HK1,
BCAT1, ACOT2, LIFR, ATF6, GSTM5, CBS, SELE, DCXR, PTGR1, SLCO2A1, WSB1, LAMC1, UGT1A8, GLA, SORL1, ITPK1, ERC2, SLC20A1, EP300, CADPS2, SORBS2, AP1S1, EGR4, SLC47A1, IKBKG,
SDHB, PGM3, XAF1, MCM10, MYO6, GABARAPL1, CYP39A1, IL33R, TGFBI, PCSK5, EPOR, DST, BAMBI, LOXL2, ATP6V1A, GAS1, SLCO2B1, DAB2, GPD1, MDH1, COX17, HJURP, COL4A1, GATA3, PTRH1,
TK2, CEP57, SUV39H1, YES1, NDUFS2, PRKAG2, FAABTP, DVL1, SEMA4D, IFIT3, TTK, USP18, ROCK2, AS3MT, ZFP36L2, MX2, TPD52, FOXA1, IVNS1ABP, PTH, EEF2, ITGAV, CDO1, RASL11B, UBE2D2,
PYGB, SLC38A4, CD24, LYZ, CHKA, KIF15, RPS6KA1, GJB1, GINS2, MCM3, FMO2, TIA1, KRAS, ART3, SLC38A3, KLK6, PPP5C, TBL1X, PTTG1, PGR, FEN1, MAFB, C1QB, NDRG2, DNAJC3,
DUSP4, ISLR, GLRA2, IL15RA, HPS1, FKBP11, PLSCR1, SLC7A2, MELK, PDE4DIP, JPT1, PLAA, PFKFB4, CSE1L, GABRA4, CLIP1, GAS7, PPP2R2A, ELOVL3, OXT, SCNN1A, CX3CL1, PTP4A1, MEF2C, SLC16A1,
CD59, PLK4, ADK, NTRK1, TOB2, NUMA1, NDUFV1, GIPC1, BRAF, PROM1, P2RX4, DDX5, BCR, RPS6KA2, PSIP1, LMO7, GFRA2, ELOVL2, ITGB3, CXCL9, OAT, CAMK2D, MYO1B, SLC16A6, AKR1D1,
ALOX5AP, SYT7, RNF125, PHF3, TMEM63A, TEX261, TMEM106C, BMP2, NBL1, PFN2, GAB1, FBXO30, ABHD2, DPYSL4, PPP3R1, NFATC3, SLC29A3, TYK2, REV1, EPN2, SLC35D1, SATB1, USP3, KLF2, DMD,
DHRS3, MAF, PSMB3, LMCD1, PRKAA2, ISG20, CHRNB2, CDKN2B, ACE, SLC2A2, CHAT, MYCN, BMP7, F5, PRIM2, GART, HDAC3, CLIC1, PAPPA, PNOC, XPC, TRAF1, HADHB, ACTG2, ADORA2B,
BPNT1, NDUFA9, TRAFD1, NDUFA10, ATP5F1C, SLC17A6, SPRED1, CYP46A1, GRM2, EIF2B4, SRI, RAB11A, ZNF552, RGN, TNFRSF10A, CYP26A1, CCL7, PEBP1, CRABP2, FABP2, PTPRF, PSMB6, GSDME, SERPINB9, RASA1,
GARS1, RPL7, ALDH18A1, EIF4G2, PSMC6, MSX1, RUNX3, DDX17, CYP27A1, TGFB3, UGT1A3, VWF, AQP9, HMMR, TCF4, ACTG1, HDC, ADCY9, GRB7, PIM3, HAO1, PTCH1, PSMB4, ELN, NCAPG,
SAA1, EREG, PYCARD, DSC2, DHRS2, HSPB6, ST3GAL5, PPP2CB, BHLHE41, DUSP8, STAT4, FAM149A, USP36, CHDH, NT5C2, SEPTIN8, STX12, S100A6, ADAM17, ACADVL, ASAH1, WEE1, ATR, TUBB2A, INSIG2,
AKR1B10, CD80, PRKAR2B, LY96, PDHB, TUBA8, CCN3, ME3, OGA, DLG1, MAP3K7, NDUFB2, CSNK1D, RBBP6, UQCRC1, NDUFS1, ARHGAP5, ATP2B4, POU2F1, BCL6, TIPARP, LIF, GSTZ1, SCD5, MAP2K4,
CCR2, ELOVL6, CRTAP, ALPL, DNA2, LAD1, SUMF1, HBB, IFI30, NFKBIE, CDCA7, CRISPLD2, CHPT1, CLCN3, PSMC3, TM4SF1, SYNCRIP, HIPK2, AXL, KRT17, ID4, PDGFB, SYT1, CDC42EP3, RBM25,
SLC31A2, BAIAP2L1, PMS1, ANK1, PRDM2, MPZ, PLPP2, MLEC, AKAP13, FGD4, TIMM17A, NDUFS4, SF3B1, DPP3, HLA-F, GRIN3B, MTHFSD, HOXB4, ISG20L2, THUMPD1, MMP7, ACTN1, NID1, ACTC1, FLCN,
KAT2B, BMP6, CAD, LIPA, S1PR1, GINS1, CCNL1, SUCLG1, FGFR1OP2, CKAP4, ULK2, MAP3K12, FUT4, GRIK3, SLIT3, RNF138, CHD2, DCUN1D4, STRIP2, ACVR1C, ELMO1, PCLAF, TENT5A, GAS2, KRT80,
SP110, RAD18, EXT1, ENTPD1, ARHGEF2, TJP3, HRH1, CDC25C, APOD, ERP29, GLUD1, SLPI, HNRNPA2B1, ADRA2A, PTHLH, CYP8B1, PLCG1, LAMB1, GRB14, SLC13A3, TAGLN2, GAS6, CEBPG, FGF9, GUCY1A1,
SCP2, DCAF6, LRRC41, FCF1, GLRA3, ADCK2, NMT2, PIAS1, PMVK, NDUFA5, KCNJ6, PSD3, MLLT11, CDC42BPA, PEA15, TP53I3, CTNNA1, PSMA5, PRDX5, MRC1, GRPEL1, ATP1B3, KPNB1, H2AC6, RETSAT,
PLCD4, HNRNPD, VAMP4, EFNB3, ABAT, SC5D, KCNMA1, LIG1, HMGA1, TUBB6, GHRL, CALM3, HMBS, CEL, CDH13, BDH1, GNRHR, FANCD2, VTN, PTPRD, ANTXR1, AVPI1, GABRD, TRIM24, HMGN3,
GPR137B, LHFPL6, AKAP1, COX7B, RHOBTB1, PNPLA8, ADRB1, NR1D2, YWHAE, SPC25, TYR, MYLK, INHBE, CLDN1, MAP1A, DDX39B, CELSR1, NCKAP1, MBD4, UPP1, FGF21, CRYZ, IFT81, GPR107, B3GALNT2,
EFNA2, RNF113A, RGMB, HP, KLF10, SCN1B, FOXP2, NTSR1, ANGPTL2, CSTF3, FXYD3, CENPU, FNDC3B, CIRBP, ACSL4, BCL2L2, PTPN6, SLC25A25, SMC4, SLC27A1, PNRC1, GABBR2, UMPS, EIF2AK2, TLR2,
TCOF1, GCNT1, KCNA1, KIFC3, MIR22HG, EPRS1, SCAF11, SDHA, APLP1, EZH1, RASSF1, YWHAZ, ACIN1, PPP1R15B, TMEM98, KCTD12, HOPX, ITSN1, WDHD1, PTPN3, FOXP3, RARRES2, CHGA, ADAMTS5, MAP1LC3A,
RNPEP, ZYX, PHIP, SLC22A8, CDH11, FUS, DNAJB6, HSD17B10, GNAQ, IER5, PRMT1, CSRP2, ANGPT2, E2F2, IFIT2, SMC2, MTF1, CYP51A1, CANX, SLC9A1, TBX3, TBPL1, CDC42SE2, CTPS1, FAM171A1,
ARMC8, HNRNPL, PPP3CB, RAD54L, SSR3, IL4R, NAV2, DDX21, NRTN, FAM107B, IGFBP7, AK2, ATP1A2, FGFR2, H1-0, MGST3, RACGAP1, RPSA, FAAH, INPP4B, SP100, ATP6V1C1, USPL1, PFKFB2, MBNL3,
DNAJC5, DEPTOR, COPE, KAT6B, SPATA20, SLC48A1, LAMB3, CRHR1, TCF19, CAPG, NQO2, FDXR, ELF3, PODXL, USP2, PROS1, STAT5A, LHCGR, SH3KBP1, EHMT2, SLC25A37, EEF1A2, NFYB, PSMD4, DACT1,
APOM, PTBP1, MTHFD1L, PRKAB1, LIMA1, NPPC, CDH3, CD274, NTRK3, CLGN, SMARCA2, L1CAM, SRD5A1, TNFAIP6, AP2A2, RREB1, RASGEF1B, SLFN5, EPM2AIP1, ANKHD1, TMLHE, PDS5B, FOXP1, IL13RA1, PSMA1,
SNTG2, PFDN5, GABRA6, COQ8A, AGTRAP, BBS4, PLEKHA5, FRK, ADCY5, MAP4, ACY1, EFHD1, PRKD3, DAPK3, TSKU, CNTF, TJP2, GLS2, PPP1CB, UGT2B7, HTR1B, PON2, FKBP1A, GABBR1, FAT1,
CKAP2, TRADD, BARD1, NOLC1, SPAG5, LUM, IL7, CPS1, SNRNP48, PPME1, RGS8, ACVR1, MR1, IL32, CTPS2, JCHAIN, DEDD, MARS1, FH, TSPAN4, SRPK1, AHCYL1, NSD2, PPAT, ADCY7,
RECK, RORC, STX3, TRPV6, IMPDH2, MEOX2, IL17RB, PPP1CA, EPHA2, NOX1, SMAD1, WARS1, COL5A2, POLB, SHH, FBXO5, AKAP9, PRKN, ANLN, PGF, SELP, FOXF2, CDIPT, ATP10A, RGS13,
IGSF11, TCIM, USP53, EPC2, SOX3, PLEKHG3, RAB43, CIAPIN1, STMN3, PRKDC, NCOR1, PROC, CDK6, CDC34, HSD17B11, GABRB1, SULF2, RPS6KA3, CARTPT, CDKN2D, NRAS, FGL2, HTR7, CLDN2, CXCL3,
EFNA1, GAST, COL2A1, CD58, ARIH1, AP1S2, WNT5B, CREB5, RASGRF1, NMU, CNN2, RIPK4, FGB, PSMB9, CYP26B1, CDT1, CPE, ADH4, MLH1, LIPC, BDKRB1, BTG1, SERPINA6, RASGRP1, CXCR1,
PCTP, SP3, LGALS8, BMP1, SFXN1, COL7A1, NCF1, CHST6, MOG, H3-3A, LDLRAD4, KLHL23, DSPP, UGGT2, FMN2, CLPTM1, SYBU, DNMBP, BTBD2, CHST1, TRPM3, IL2RA, APOA4, RBM24, UBTF,
SH3GLB1, MAPK4, SYNPO, PCP4, MALT1, PAFAH1B3, RETREG1, SP7, EHBP1, DTX4, RLIM, SERPINF1, BACE1, FADS3, STEAP4, MPG, PTPRK, PRKCG, PSMC3IP, ST3GAL1, HSD17B7, SLC8A1, PAPSS2, HTRA1, XRCC1,
HK2, PTGER4, FLRT2, GTF2H1, LHX2, NIPBL, CALML4, EIF4EBP2, NPTX2, BMP5, COL15A1, SMURF2, FCGRT, DRAM1, TENT5C, DNM2, PAPOLA, NDEL1, MOK, COX7A2L, SMIM14, DNAJA3, FERMT1, STAM2, MEP1B,
STK24, HIF1AN, STYX, UBE2E2, GLIPR1, FSHR, STK11, POLG, MAP4K4, TPP1, GPT2, CRIP1, SOX18, CLDN5, AKR1C2, NAP1L1, PPP2CA, TRIP13, TUBA1A, C1S, FGA, TMSB15B, TIGD2, XPNPEP3, DNAJC8,
SMPD1, HLA-B, DCT, BASP1, H2BC21, GMNN, IRAK2, IFITM3, NAB2, ARHGDIB, CXCL14, RUNX1, PABPC1, IFNGR1, HAL, TOMM40, CPM, FARSB, CSNK1E, IFI44L, KCNB1, EHD1, SCG5, ENAH, NFE2L3,
NDUFS8, E2F5, LTBP4, WNT11, SEC62, BCL11A, IL11, NR4A3, NOTCH4, EMX2, DGCR8, SEH1L, ARHGAP45, TULP3, ANGPTL6, OPHN1, ALDH1A3, SMAD4, PKN2, RAB21, ARRDC3, TPM4, OSGIN1, SEPTIN6, RBM17,
RCOR1, ELOA, PPM1K, SLC2A6, HNMT, ALDH5A1, CSAD, AGR2, SGMS1, BCAR3, IFNA1, PPP2R1A, BCL2A1, AKR1A1, SLC14A1, DDX6, HLA-C, CD81, SYNGR1, TFR2, SFXN2, CDC45, ABCF2, MCCC2, PCYOX1,
PTPRN, RHOBTB3, DDAH1, SORD, FZD2, ANKRD12, KCNJ8, SMARCA4, CS, IL17A, RRAD, PLAC9, USP12, CEBPZ, DVL2, TESK2, UTP25, MIS12, ANGPTL3, RHOJ, NDUFB4, PBX3, SLCO4C1, NR2C2, AP3D1,
TTL, AIF1L, PRMT7, ENPP4, ZDHHC14, IL27RA, PCBP3, L3MBTL3, TRIM32, NIN, TAP2, ADAM19, PPIC, AADAC, PSMD8, OMD, NPL, DTNA, HEXA, SLBP, PRKAB2, HGD, COLEC12, TUFM, TRIM63,
AASS, BOK, ITGB2, RAD51C, HNRNPH1, LXN, DPYSL2, HSD3B1, PDLIM1, TRIB1, FABP7, CYB5R3, SHC1, FGFR3, DNMT3A, NAF1, PSMD12, PFKL, CD8A, TRAF6, CNN3, TES, PPP1R10, NCF2, ECT2,
FOXQ1, ATP2B1, NUCKS1, CRABP1, PARD3, BDH2, CYP2J2, EIF3C, ANK2, TAX1BP3, ADRM1, SARS1, MCF2L, UCK2, KLF12, ATP6AP2, TPP2, YPEL5, EBPL, OBSL1, PHF1, MIA2, AP3M2, CHFR, HSF2,
HSPB2, USO1, FXYD6, NAPA, SHB, MTHFS, SAMM50, SNX9, SLC6A1, SCARA3, MBD3, PRPF38B, CCNL2, FMO4, HEYL, TNNC2, EZH2, ALCAM, EXO1, GABRA2, ENPP1, ALG3, COL9A1, PEF1, SCGB2A2,
ALG9, GRIK4, ADCK5, NCAN, OLAH, PCDHGC3, SLK, YBX3, SLC4A7, MKNK1, MYCBP2, SNCG, DRD5, F12, POLD4, CSTA, CPD, RALA, GNB2, DDAH2, TACC1, HIBADH, GPLD1, CAMP, MAPRE1,
AACS, CUL3, HEBP2, ATG7, MB, CDCA5, NPHS1, EDN3, IHH, MAFK, FST, ATP8B1, CROT, SIK1, TUBB2B, CBLL1, OAZ2, OAZ1, AP3M1, GAB2, HLA-E, NDUFB3, SPHK2, B3GNT5, RNF213,
ING3, ABHD11, DDX3Y, FKBP3, CYP4B1, NECTIN3, HNRNPR, RANGAP1, COX6C, SLC6A12, UBQLN1, CUX1, NEK6, COCH, DBT, TPR, FGF8, FLOT1, ATP1A3, NUDT4, HTR6, MAG, SLC12A1, C2, SRPX,
NGEF, YWHAB, PAFAH1B1, GREB1, ZWINT, ETS1, IRF7, MGLL, SCUBE2, SNAPC3, SNAPC5, KPNA6, MIR93, NUDT18, RAB26, TENT4A, HTR5BP, NACA, ABCB9, MRPL18, SKI, OS9, CUX2, CDK14, WWC1,
NAGK, SNAP29, ADH1B, IFT25, USF2, EFNA5, NPHP4, CERT1, SEMA3A, TMEM222, MIR191, CPEB2, FKBP1B, UBE2L3, TYRO3, AGPAT3, PPRC1, SARDH, TRPV2, NDUFA7, H1-10, MERTK, IFITM2, SLC41A2, BST2

Link: http://ctdbase.org/detail.go?type=disease&acc=MESH:D009422
